microRNA set: negative regulation of centrosome duplication
Species: Mus musculus
Database: miEAA, miRPathDB GO Biological process mature

microRNAs (3):
- mmu-miR-1a-3p
- mmu-miR-206-3p
- mmu-miR-222-3p
